# Dopamine D3 Receptor Agonist 13a 

Organism: Homo sapiens
Source: Probes & Drugs

Targets (8):
- DRD1 (dopamine receptor D1): biochemical pActivity 5.34
- DRD2 (dopamine receptor D2): biochemical pActivity 8.54; cellular pActivity 8.71
- DRD3 (dopamine receptor D3): biochemical pActivity 9.85; cellular pActivity 8.57
- DRD4 (dopamine receptor D4): biochemical pActivity 6.12
- HTR1A (5-hydroxytryptamine receptor 1A): biochemical pActivity 8.22
- HTR2A (5-hydroxytryptamine receptor 2A): biochemical pActivity 7.27
- HTR2B (5-hydroxytryptamine receptor 2B): biochemical pActivity 8.83
- HTR2C (5-hydroxytryptamine receptor 2C): biochemical pActivity 6.6
